# PBMC-L2-CD14+ Monocyte

Organism: Homo sapiens
Source: Enrichr library Azimuth 2023
Set type: marker genes of a cell type
Resource: https://azimuth.hubmapconsortium.org/

Genes (9):
CD14, CTSS, FCN1, G0S2, IL1B, LYZ, S100A12, S100A8, VCAN
